# GOBP_REGULATION_OF_CHROMATIN_ORGANIZATION

Organism: Homo sapiens
Source: MSigDB 2026.2.Hs, GO biological process

regulation of chromatin organization

Members (34):
ASB7, BAZ1A, CABIN1, CDK1, CDK2, CFDP1, DNMT3L, DYRK1A, ELANE, ERI1, ERI2, ERI3, HIRA, HNRNPU, KDM1A, KMT2A, L3MBTL3, LSM11, MBD3L2, MKI67, MLLT3, PADI4, PHF2, PHF8, SAMD1,
SETD1A, SETD5, SSRP1, TAL1, TLK1, TLK2, TPR, UBN1, UBN2

Exact source: GO:1902275
